Drugs and their targets in the Therapeutic Target Database (DSigDB)
Organism: Homo sapiens

Carebastine: antagonist of HRH1; drug s of HRH1
AC1O5G9Y: antagonist of HRH1; drug s of HRH1
Sch 37370: agonist of CNTFR; drug s of CNTFR; inhibitor of PTAFR, HRH1; antagonist of HRH1
Dexbrompheniramine: antagonist of HRH1; drug s of HRH1
antazoline: antagonist of HRH1; drug s of HRH1
Phenindamine: antagonist of HRH1; drug s of HRH1
Desloratadine: antagonist of HRH1; drug s of HRH1
doxylamine: antagonist of HRH1; drug s of HRH1
mequitazine: antagonist of HRH1; drug s of HRH1
8R-lisuride: agonist of HRH1
cinnarizine: antagonist of HRH1; drug s of HRH1
CYCLIZINE: antagonist of HRH1; drug s of HRH1
ketotifen: antagonist of HRH1; drug s of HRH1
Mizolastine: antagonist of HRH1; drug s of HRH1
astemizole: antagonist of HRH1; drug s of HRH1
Dimethindene maleate: antagonist of HRH1; drug s of HRH1
oxatomide: antagonist of HRH1; drug s of HRH1
loratadine: antagonist of HRH1; drug s of HRH1
CLEMASTINE FUMARATE: antagonist of HRH1
diphenylpyraline: antagonist of HRH1; drug s of HRH1
cetirizine: antagonist of HRH1; drug s of HRH1
ACRIVASTINE: antagonist of HRH1; drug s of HRH1
Prestwick_892: antagonist of HRH1; drug s of HRH1
propiomazine: antagonist of HRH1; drug s of HRH1
Levocetirizine dihydrochloride: antagonist of HRH1; drug s of HRH1
CYPROHEPTADINE: antagonist of HRH1; drug s of HRH1
Olopatadine: antagonist of HRH1; drug s of HRH1
Acepromethazine: antagonist of HRH1; drug s of HRH1
Bepotastine besilate: antagonist of HRH1; drug s of HRH1
TAU-284DS: antagonist of HRH1; drug s of HRH1
Buclizine: antagonist of HRH1; drug s of HRH1
PYRILAMINE MALEATE: antagonist of HRH1; drug s of HRH1
histamine: agonist of HRH1, HRH2; drug s of HRH1
Antazoline phosphate: antagonist of HRH1; drug s of HRH1
carbinoxamine: antagonist of HRH1; drug s of HRH1
Alcaftadine: antagonist of HRH1; drug s of HRH1
Dimetindene: antagonist of HRH1; drug s of HRH1
epinastine: antagonist of HRH1; drug s of HRH1
BROMPHENIRAMINE: antagonist of HRH1; drug s of HRH1
promethazine: antagonist of HRH1; drug s of HRH1
